Organism: Homo sapiens
Source: miEAA, miRTarBase mature

microRNAs (6):
hsa-miR-1301-3p hsa-miR-19b-3p hsa-miR-193b-3p hsa-miR-484 hsa-miR-615-3p hsa-miR-19a-3p

microRNA set: SEPHS2
